negative regulation of cytoplasmic translation
Xenopus tropicalis, Gene Ontology annotations

Any process that stops, prevents or reduces the frequency, rate or extent of cytoplasmic translation.

Identifier: GO:2000766
Parent terms: is a negative regulation of translation; is a regulation of cytoplasmic translation
Regulates: negatively regulates cytoplasmic translation
Child terms with annotated genes: cytosolic ribosome hibernation (1); negative regulation of cytoplasmic translational elongation (1)
Aspect: biological process
Evidence codes: IBA biological aspect of ancestor; ISS sequence or structural similarity

Genes annotated directly (5):
- cpeb1 (cytoplasmic polyadenylation element binding protein 1): involved in, IBA
- cpeb2 (cytoplasmic polyadenylation element binding protein 2): involved in, IBA
- cpeb4 (cytoplasmic polyadenylation element binding protein 4): involved in, IBA
- fmr1 (fragile X messenger ribonucleoprotein 1): acts upstream of or within, ISS
- rbm24 (RNA binding motif protein 24): acts upstream of or within, ISS

Further genes annotated to more specific terms (2):
- cpeb3 (cytoplasmic polyadenylation element binding protein 3)
- dap (death-associated protein)
